Organism: Homo sapiens
Source: Gene Ontology annotations
Aspect: molecular function
Evidence codes: IBA biological aspect of ancestor; IDA direct assay; IEA electronic annotation

Genes annotated directly (3):
- IFTAP (intraflagellar transport associated protein): enables, IDA PMID:30476139; IBA; IEA
- TULP3 (TUB like protein 3): enables, IDA PMID:20889716; IDA PMID:27932497; IDA PMID:28154160
- TUB (TUB bipartite transcription factor): enables, IDA PMID:28154160

GO term: intraciliary transport particle A binding
Binding to an intraciliary transport particle A (IFT A) complex.
Identifier: GO:0120160
Synonyms: intraciliary transport complex A binding; intraflagellar transport complex A binding; intraflagellar transport particle A binding
Parent terms: is a protein-containing complex binding
